Human adenovirus 43 DNA polymerase (gene: E2B)
Homo sapiens, Enrichr library Virus-Host PPI P-HIPSTer 2020

Set type: human proteins that interact, or are predicted to interact, with a virus or viral protein
Resource: http://phipster.org/

Genes (13):
- BRCA1 (BRCA1 DNA repair associated)
- SRPK2 (SRSF protein kinase 2)
- TP53 (tumor protein p53)
- TUBA1A (tubulin alpha 1a)
- CTNNB1 (catenin beta 1)
- APP (amyloid beta precursor protein)
- BAG3 (BAG cochaperone 3)
- GRB2 (growth factor receptor bound protein 2)
- SUMO2 (small ubiquitin like modifier 2)
- RB1 (RB transcriptional corepressor 1)
- ELAVL1 (ELAV like RNA binding protein 1)
- RBL2 (RB transcriptional corepressor like 2)
- CDK2 (cyclin dependent kinase 2)
